LoVo_cell
Homo sapiens, Enrichr library Jensen TISSUES

Set type: genes or proteins expressed in a tissue or cell type
Resource: http://tissues.jensenlab.org/

Genes (9):
RPUSD2, PCSK7, PCSK6, KLHL34, MS4A12, C2orf68, HSA-MIR-5000-3P, HSA-MIR-5009-3P, FURIN
